Gene set: DG(20:3n9/0:0/20:3n6)
Species: Homo sapiens
Database: Harmonizome dataset HMDB Metabolites of Enzymes
Link: http://www.hmdb.ca/metabolites/HMDB56240
Set type: metabolite
Association: protein-metabolite associations by manual literature curation
Measurement: association by literature curation

Genes (108):
AGK, AKAP13, ARAF, ARHGAP29, ARHGAP45, ARHGEF2, ARHGEF28, AWAT1, AWAT2, BRAF, CDC42BPA, CDC42BPB, CDC42BPG, CDIPT, CDS1, CDS2, CEL, CHPT1, CIT, DAGLA, DAGLB, DEF8, DGAT1, DGAT2, DGAT2L6,
DGKA, DGKB, DGKD, DGKE, DGKG, DGKH, DGKI, DGKK, DGKQ, GAL3ST1, GMIP, KSR1, KSR2, LIPC, LIPE, LIPF, LIPG, LPL, MOGAT1, MOGAT2, MOGAT3, MYO9B, PCYT1A, PGS1, PITPNM1,
PLCB1, PLCB2, PLCB3, PLCB4, PLCD1, PLCD3, PLCD4, PLCE1, PLCG1, PLCG2, PLCH1, PLCH2, PLCZ1, PLEKHM1, PLEKHM3, PLPP1, PLPP2, PLPP3, PNLIP, PNLIPRP1, PNLIPRP2, PNLIPRP3, PNPLA2, PNPLA3, PNPLA4,
PRKCA, PRKCB, PRKCD, PRKCE, PRKCG, PRKCH, PRKCI, PRKCQ, PRKCZ, PRKD1, PRKD2, PRKD3, RAF1, RAPGEF2, RASGRP1, RASGRP2, RASGRP4, RASSF1, ROCK1, ROCK2, SGMS1, SGMS2, SLC27A1, STAC3, TNS2,
TRPC3, TRPC6, TRPC7, UNC13A, UNC13B, UNC13C, VAV2, VAV3
